# Haematocrit percentage 30030 raw

Organism: Homo sapiens
Source: Enrichr library UK Biobank GWAS v1
Set type: genes mapped to variants associated with a trait
Resource: https://www.ukbiobank.ac.uk/tag/gwas/

Genes (426):
A4GALT, ABCA6, ABCC6, ABCF2, ABHD12, ACO1, ACP3, ACSBG1, ADGRL4, ADRA1B, AFF1, AHCYL2, AK1, AKR1C4, AMOT, ANAPC1, ANKIB1, ANKMY1, ANKRD33, APOB, ARHGAP10, ARHGAP27, ARHGEF3, ARHGEF40, ARID1B,
ARID2, ASXL2, ATP2A2, ATP5MF-PTCD1, ATP5MG, ATP5PO, ATP8B1, ATXN2, AUNIP, AZGP1, B4GALT1, BABAM2, BBS1, BCAS3, BCL11B, BCLAF3, BICC1, BMAL1, BSN, C12orf76, CA8, CACNA1C, CALD1, CARMIL1, CASP7,
CBX7, CCER1, CCNB3, CCND2, CCNE1, CDKAL1, CEBPA, CENPW, CEP57L1, CEP89, CHMP1A, CHP1, CHST12, CITED2, CLCNKB, CLDN14, COPZ1, COX6A1P2, CRHR1, CSH2, CTBP2, CTCFL, CTDP1, CTDSPL, CTNNBIP1,
CUX2, CXCL12, CYP1A2, CYP21A2, DACH1, DARS2, DAZAP1, DCDC1, DDA1, DDX17, DENND2B, DGKB, DHRS3, DLEU7, DLG4, DLL1, DNAH2, DNAJA4, DNAJC24, DNM3, DOT1L, DPEP1, DPEP2, DTD1, DUSP9,
DYNC2LI1, EDN1, EEF1A1, EGLN1, EGLN2, EGLN3, EIF3J, EMX2, EOLA2, EPB41L5, ERG, ESR2, ESRRG, EXD3, EXOC3L2, EYA4, FAAH2, FADS2, FAM9B, FAT1, FBRSL1, FBXL20, FCGR3A, FCGR3B, FEM1B,
FGF5, FLVCR1, FMN1, FOXD2, FOXF1, FOXR2, FRMD4A, FRMD5, FRMD7, GADD45G, GAL3ST4, GAS6, GATA5, GCGR, GCKR, GDF2, GINS1, GJA5, GLIS3, GLUD1, GMDS, GOLGA6D, GON4L, GPATCH2, GPATCH2L,
GPRC5A, GSTA1, GSTA5, H1-7, H2BC11, H2BC13, H4C11, HBS1L, HDDC2, HECTD4, HES1, HEXA, HFE, HK1, HLA-A, HLA-C, HLA-DQA1, HLA-G, HMGA1, HNF1A, HNF4A, HNF4G, HOXB7, HOXD11, HPR,
HTR4, IER3, IFT81, IL33, ILDR1, ING5, INHBC, INPP5A, INSR, IRX6, ITGB6, ITPR3, ITSN1, ITSN2, JADE2, JOSD2, KANSL1, KBTBD8, KCNK5, KIT, KLF7, KLF8, KLHL29, KLHL8, KRABD4,
KRTAP5-6, L3MBTL3, LFNG, LINC01118, LINC02912, LINGO1, LIPC, LRMDA, LRRC37A2, LUZP1, MAGEA8, MAP1A, MAPK10, MAPT, MARK4, MAST2, MBNL1, MCRIP1, MECOM, MEF2A, MEF2C, MFAP2, MITF, MOGAT2, MPRIP,
MRPL14, MRPS18B, MTERF1, MTMR3, MTX1, MYH9, MYL2, MYO9A, MYRF, NAMPTP1, NAT16, NCOR2, NDUFAF6, NFAT5, NFE2L1, NFIB, NHERF2, NMT1, NOSIP, NPEPPS, NR5A2, NREP, NRG4, NRIP1, NSF,
NT5DC1, NT5DC2, NUP160, OASL, OBP2B, ODF4, OR12D3, OR14J1, OR2J3, OSMR, PAX8, PCK1, PDE10A, PDE7B, PDE8B, PDE9A, PFAS, PFKL, PFKM, PGD, PGM2L1, PHAF1, PHF6, PHGDH, PIEZO1,
PKN2, PLAC9, PLCB1, PLCD4, PLLP, PLPP3, PNPLA3, POMP, POP7, POU2AF1, POU2AF3, PPARG, PPARGC1A, PPP1CC, PPP1R1B, PRDM16, PRDX1, PRKAG2, PRKAR1B, PRKCE, PRL, PRMT2IP, PROX1, PRR12, PSD4,
PTGER4, PTK7, PTPN1, PTPN14, PTPN2, PTPRC, PUM1, PXK, QKI, RABGAP1L, RAI14, RALGAPA1, RANBP10, RAPH1, RBMS3, RBP7, RGS14, RGS3, RIMBP3C, RIPOR2, RNLS, RORA, RPH3A, RPRML, RREB1,
RSPO3, RUNX1, SAE1, SAG, SALL1, SBF2, SCAPER, SFTPA1, SH2B3, SH3GL1, SHROOM3, SIM2, SLC12A2, SLC14A2, SLC20A2, SLC39A8, SLC44A4, SLC7A6, SLC9A3, SLX4IP, SMAD6, SMAD7, SPG11, SPI1, SPIN3,
SPIRE2, SPPL2A, SRSF4, SSH2, STAB1, STARD13, STARD9, STIM1, STK38, SUGP1, SURF6, SUSD1, SYNPO, TADA2A, TBK1, TBX3, TBX6, TCIM, TDRD12, TET1, TFCP2L1, TH, TIE1, TMEM72, TMPRSS6,
TNFSF10, TOX2, TP53BP1, TRAFD1, TRIB1, TRIB2, TRIM27, TRMT61B, TRPS1, TTBK2, TTC13, TTC28, TUBB1, TUBD1, UBE2E2, UBE2L3, UBR1, UGT8, ULK4, UNCX, USP25, USP3, USP37, VIL1, VLDLR,
VMP1, VPS39, VWA5B1, WNT7B, WWOX, XXYLT1, ZBTB10, ZBTB38, ZBTB40, ZC3H4, ZC3HC1, ZEB2, ZFP36L2, ZFYVE1, ZGPAT, ZKSCAN5, ZMIZ2, ZNF12, ZNF184, ZNF462, ZNF507, ZNRF3, ZSCAN25, ZSCAN31, ZXDA,
ZYG11A
